Organism: Homo sapiens
Source: Probes & Drugs

Targets (4):
- GRIA1 (glutamate ionotropic receptor AMPA type subunit 1): biochemical pActivity 7.52
- GRIA2 (glutamate ionotropic receptor AMPA type subunit 2): biochemical pActivity 7.52
- GRIA3 (glutamate ionotropic receptor AMPA type subunit 3): biochemical pActivity 7.52
- GRIA4 (glutamate ionotropic receptor AMPA type subunit 4): biochemical pActivity 7.52

Compound: CP-465022
